# GO0015810 aspartate transport

Organism: Mus musculus
Source: miEAA, miRWalk GO mature

microRNAs (1):
mmu-miR-24-3p
